Gene list: sister chromatid cohesion
Species: Homo sapiens
Database: Harmonizome dataset GO Biological Process Annotations 2015
Description: The cell cycle process in which the sister chromatids of a replicated chromosome are associated with each other. (Gene Ontology, GO_0007062)
Link: http://amigo.geneontology.org/amigo/term/GO:0007062
Set type: biological process

Genes (25):
- CDCA5 (cell division cycle associated 5)
- DDX11 (DEAD/H-box helicase 11)
- ESCO1 (establishment of sister chromatid cohesion N-acetyltransferase 1)
- FBXW7 (F-box and WD repeat domain containing 7)
- HASPIN (histone H3 associated protein kinase)
- HDAC8 (histone deacetylase 8)
- HORMAD1 (HORMA domain containing 1)
- HORMAD2 (HORMA domain containing 2)
- KIF22 (kinesin family member 22)
- MCMBP (minichromosome maintenance complex binding protein)
- MRE11 (MRE11 double strand break repair nuclease)
- NAA50 (N-alpha-acetyltransferase 50, NatE catalytic subunit)
- NIPBL (NIPBL cohesin loading factor)
- PDS5A (PDS5 cohesin associated factor A)
- PDS5B (PDS5 cohesin associated factor B)
- POGZ (pogo transposable element derived with ZNF domain)
- RAD51C (RAD51 paralog C)
- REC8 (REC8 meiotic cohesin complex component)
- SGO2 (shugoshin 2)
- SMC1A (structural maintenance of chromosomes 1A)
- SMC1B (structural maintenance of chromosomes 1B)
- SMC3 (structural maintenance of chromosomes 3)
- STAG2 (STAG2 cohesin complex component)
- STRA8 (stimulated by retinoic acid 8)
- TENT4A (terminal nucleotidyltransferase 4A)
